Organism: Homo sapiens
Source: ChEA3 tissue library, muscle
Content: genes co-expressed with the factor in samples of this tissue

Co-expressed genes (300):
KCNMB4, DIPK2A, CTNNB1, ISYNA1, PTH1R, VGLL4, ADNP2, KDM5B, CBX4, CDCA7L, GRB7, COL18A1, ZBTB5, TRIM28, ZIK1, PCDHB2, SEPTIN14P12, ARHGEF18, STX3, HIP1, EPHB3, PLPPR3, DDR1, ZNF48, MEX3A,
MACROH2A2, COQ8B, TMEM125, MMP15, CHD4, SIPA1L2, GSR, KRT8, MGAT3, CCDC78, CENPVL1, RP11-141O19.1, NUDT11, USP22, NRTN, IGSF3, CCNJL, GPRIN2, TGIF2, SLC22A17, KIF26B, LLGL2, SINHCAF, SP6, ENTREP2,
KLHDC7A, KCNH2, HNRNPF, CADM4, IGF2BP1, EFNA2, RYBP, RBM10, KDM1A, ZNF286A, EHD3, EFNB2, SAMTOR, NONO, SEMA5B, CGNL1, GCK, ZNF697, LRATD2, DIPK1B, TLNRD1, AMBRA1, TMEM183A, RCOR2, TENT5B,
ZNF627, GATA4, ARL5B, CERK, HS2ST1, KDM4A, TLE6, BMF, NECTIN2, SPINDOC, NAP1L3, FZD2, AKIRIN1, HIC2, KPNA2, CCDC8, PROSER2, TIGD2, HAGHL, TEDC2, JPH3, RBM4, RASL11B, PRKCZ, CSRP2,
AEN, ARID3A, KIF20A, CERS4, EPHA2, SEPTIN5, CBX2, RP11-262H14.5, PCDH7, COL25A1, ZCCHC3, ERBB2, BRSK1, NINL, FOXO3B, SLC19A1, NAP1L1, ZNF702P, LRRC24, DUSP15, C1orf226, SMAD6, DLK2, NTN3, ANKRD6,
FBXL19, CENPVL3, SUCO, CCNA2, STRN4, CERS6, CHST13, ITM2C, RASSF7, PTTG1IP, LAMA5, APOE, LSR, AGRN, KCTD17, EHMT2, KIF5C, ANXA6, MDFI, EPOP, ARL6IP1, SCRN1, CCNB2, LMNB1, TET3,
EZR, DPYSL4, PLEKHG3, KIF20B, GLP1R, TMC6, FNBP1L, BIK, ZC4H2, TP53BP2, BAMBI, XPR1, DLGAP5, CAND1, TRAFD1, HK1, OGDHL, ADGRB2, MYL7, TLX2, ELFN1, CELSR3, TUBB2B, CTDSPL2, NXPH2,
CACFD1, FGFR3, GPBAR1, ACP4, RTKN, CXADR, FSCN1, DHX9, MAGEF1, CDH2, PPP1R26, GTF2F1, VANGL2, STMN1, MEX3C, MATR3, GAL3ST3, RBM15B, LLGL1, GRID1, PTGFRN, MYCN, CYTH2, ARHGAP11A, AJUBA,
WDR45B, ADGRG6, IFT140, CDC42BPG, ST6GALNAC5, ENTPD4, SET, GID8, KLHDC8B, VPS37D, EIF4A3, H2BC4, RBM12, PHF21B, ST6GAL2, CRMP1, NAT14, CENPF, SOX4, PALM2AKAP2, PPFIA3, EFNA1, ANLN, HNRNPLL, SPIN1,
TMEFF1, MSH6, MTND2P13, COL5A2, NDC80, TSEN54, CHST10, LIMD2, PPP2CA, PKN2, KNL1, EPPK1, CELSR1, DHRS13, NFYA, POLD1, TNRC18, IRX5, DLG3, CTNND2, JUP, PTPRU, TRIM55, VCL, LRPAP1,
MEGF8, MYBPC3, PGAM1, LSM11, SOX9, KCNF1, LRRC1, XRCC5, SMO, PRMT6, RTN4R, HAUS4, TMPO, ZNF878, HTRA1, CHRNA3, RACGAP1, TPGS1, DCHS1, EPHB4, TSPYL4, TRIM24, LAPTM4B, RXFP4, BUB1B,
LKAAEAR1, WLS, BUB1, FRAS1, GDF6, TMEM185A, SORD, WEE1, PAFAH1B3, CMTM4, TAOK2, RFTN1, HNRNPK, SACK1H, ZNF887P, ARMCX2, PHF24, ASPM, WDR86, EMILIN2, HEPH, SPC24, AL034550.1, ZNF8-ERVK3-1, MIB1

Transcription factor: PHOX2A (paired like homeobox 2A)
